Factor: E(spl)m3-HLH (Enhancer of split m3, helix-loop-helix)
Species: Drosophila melanogaster
Database: GTRD 18.06
Method: at least one ChIP-seq meta-cluster of the factor in the promoter, -1000 to +100 bp from the transcription start site

Bound genes (1375):
CG9727, RpL28, CG1607, asRNA:CR46044, APP-BP1, caly, EMC6, tRNA:Tyr-GTA-1-8, PHDP, Duox, Elp6, Mcm2, sol, mxc, lncRNA:CR45660, snoRNA:185, CG31550, DUBAI, Eogt, ver, MEP-1, scaRNA:MeU5-C46, Ing5, RpLP0, Cbp20,
Cht11, Dpit47, CG42542, Hrd3, hid, CG5281, Cdk12, Sirt1, Btk, Atpalpha, Gorab, Rack1, CG17129, Trmt6, Atet, Sptz, bowl, RhoGAP93B, deltaCOP, aurA, TH1, CG2656, alpha-Man-Ib, RpL23A, Nepl19,
CG18661, RpL13A, dco, Dpp10, spidey, Ctl2, Nadk1a, amon, CG31174, pigs, Lon, CG17896, Sec6, Irp-1A, asRNA:CR44065, Adh, RluA-1, Afti, gish, CG1236, asRNA:CR45908, mlt, CG33792, CG7006, CG5439,
lncRNA:CR45693, Nuak, Rrp40, Alh, CG13018, CG33169, Rgl, CG10077, Hibch, levy, Xpc, ball, SLIRP1, cm, CG12194, tRNA:Ile-AAT-1-9, CG5885, CG7810, Vrp1, Top1, CG14710, tRNA:Val-TAC-1-1, SLC5A11, scaRNA:MeU1b-A234, Epg5,
PIG-C, lncRNA:CR44810, mRpL24, GCC185, regucalcin, FBgn0035987, hdm, CG2063, msi, asRNA:CR44169, tin, THG, eIF4EHP, Rad60, SAK, Pgm1, Gas41, CG10628, htl, asRNA:CR45999, CG13896, ND-MNLL, CG4467, Non2, l(1)G0320,
CG8320, CG13097, CG34195, RpL41, Atg9, Zif, MED15, CG8188, CG4294, Ras85D, subdued, RpS19b, Usp30, CG15784, CG30411, Src64B, CG13887, tou, faf, SLIRP2, tth, NaCP60E, sei, Traf6, CG42353,
lncRNA:CR44149, asRNA:CR44866, CG3434, wgn, tRNA:Tyr-GTA-1-7, snoRNA:U49:66Da, Arl8, CG4199, RpS21, Aptx, FBgn0264816, CG7737, CG5131, asRNA:CR42254, Cchl, lncRNA:CR44700, sau, Lar, Adgf-A2, Dci, CG10237, CG32022, CG11655, lin-52, CG12301,
anox, Bulli, CG7841, magu, Tnpo-SR, Acn, nebu, MED4, Pyroxd1, CG4496, ReepA, Rb97D, Nopp140, svr, Polr3E, barc, CG8152, CG33332, Hsc70-4, Vha68-1, MED31, CG3104, CG1792, snoRNA:Irbp-a, PPO3,
heix, CG11857, CG10467, chas, bin3, Rdh1, CG32196, lncRNA:CR44209, Reps, IntS9, CG5001, Hs2st, Pde6, FBgn0259704, PIG-F, htk, scny, CG9586, Pih1D1, lncRNA:CR43704, PAN3, CG5757, CG42327, CG9522, Adck1,
alphaCOP, BubR1, CG15717, CSN5, Nubp2, CG9399, mir-4981, CG7071, FBgn0086080, wkd, RPA1, pre-mod(mdg4)-V, CG42232, Atg18a, Snap29, lncRNA:CR44503, lncRNA:CR42794, ben, r2d2, CG6805, Imp, CG5554, rdgB, mAcon1, CheA56a,
ph-p, CG5910, Aven, Mtl, Syx4, Atg8a, Setx, Fsn, CG7246, tank, Vps60, FBgn0028336, dgt5, mei-41, CG45064, MED30, CG42380, crp, wrd, CG11151, Taf5, CG7218, RhoGAP68F, Mer, Fbw5,
Argk1, lncRNA:CR44828, D19B, yki, Zfrp8, snoRNA:Or-CD11c, cact, Edem2, CG32115, pdgy, Rrp6, ND-MWFE, CG17834, CG44569, Vinc, CG42671, trem, Rbsn-5, Sdb, REPTOR, CG10338, Mcad, CG1227, vri, Srp72,
Pdp, Kal1, Ripalpha, chb, CG14207, SuUR, CG3032, Pex14, Uhg4, RpL24, CHMP2B, CG8306, Dph1, DEF8, out, Golgin245, Inx7, RpS5a, FBgn0001974, cuff, lncRNA:CR44966, RecQ5, AP-1sigma, Dh31-R, Mtap,
lncRNA:CR45541, CG4497, spri, Rpn3, Dph2, CG7601, FBgn0086031, gb, MED27, CG32182, RhoGAP19D, PGRP-LB, CG4598, Hexo2, Coa8, lncRNA:CR31044, CG30427, CG12402, Pomp, CG8841, CG32767, CG10098, Moe, spn-A, CG15646,
CG34231, fray, CngA, Pdhb, CG9775, CG9776, velo, muskelin, gammaTub23C, tmod, CG8319, Cap-D2, alc, CG7394, CG8209, Kmn2, CG2246, PIG-M, bic, RhoGAP16F, nod, Eno, sdk, CG34206, EndoG,
l(3)05822, Mnat9, CG5098, CG9641, CG2921, Clp, CG14882, brat, CG43066, Cyt-b5, Sou, CG3788, CG42268, ND-ASHI, Mkk4, Brf, snoRNA:Psi18S-1275, CG1785, CG42360, CR42875, CG7183, CG9667, CG11247, DCTN6-p27, tyn,
osp, Sur-8, CG8142, wmd, CG9706, garz, Phyhd1, CG13126, CG12299, l(2)gd1, E23, CG10747, mrj, CG3909, senju, Hasp, blw, tefu, gukh, Hap40, Rtc1, Patsas, mrt, IntS4, CG14762,
CG45101, Adhr, mir-282, CG43901, ERR, Dtwd2, Vps52, CG9743, CG14636, eIF1, TppII, CHES-1-like, sloth2, Lamtor3, OtopLa, CG7115, GstE13, CG6550, Ac78C, rdgC, betaggt-I, Xbp1, elav, CG7950, aph-1,
elm, asRNA:CR44429, Timp, CalpB, Pi3K21B, CG34150, slv, CG8043, TBC1D23, CG4586, CG3281, CG4829, yem, Irbp, Ufsp1, Exd2, CG12643, MRP, snoRNA:Me28S-G2173, CG8420, CG14352, CG7668, coro, CG18128, asRNA:CR44031,
CG14818, Tom7, l(3)L1231, CG2493, lncRNA:CR33218, Best1, Kpc1, Lipt1, CG1142, Cipc, CG42747, CG2258, Myo95E, CG3588, pre-mod(mdg4)-Y, Mad, Elp5, CG11504, Afg3l2, Bgb, dpr14, Arl1, l(3)72Dn, Lpin, MYPT-75D,
lncRNA:CR45595, CG8490, pnut, snRNP-U1-C, CG14711, Or88a, Dp, CG7744, EloA, FBgn0265191, CG7379, Polr2B, pins, 140up, Unr, Piezo, beta4GalNAcTB, Ca-alpha1T, nkd, CBP, spict, Elp4, CG7694, gammaSnap1, Mon1,
tRNA:His-GTG-1-3, CG17271, mRpS23, unc-5, Ptpmeg2, hfw, pyx, Krn, CAH3, asRNA:CR43257, CG10068, Seipin, CG8788, mbl, eEF1gamma, PIG-A, frc, CG8389, AnxB10, CG7639, ND-42, Glyp, CG8034, Acsf2, SsRbeta,
Alp12, Mic26-27, Nct, Reph, ND-SGDH, sp3, Polr2F, lncRNA:CR32660, Atg7, bves, E(spl)m7-HLH, nord, CG33331, l(2)34Fd, Plap, brwl, CG4658, Golgin97, chn, lncRNA:CR43716, l(2)k09848, lncRNA:CR44498, Dus3, Coq3, FBgn0036999,
mir-iab-8, CG9147, ZnT63C, RpS25, Uba2, CG5815, Fhos, CG14968, CG30122, CG17294, mir-2491, Cyp310a1, Reg-5, snoRNA:Psi28S-1175a, drn, CG3552, CG17778, CG33465, aay, HemK2, mtd, CG32176, pck, Keap1, tRNA:Leu-CAA-2-2,
CG7484, CG2126, PGAP2, sky, Sesn, CG34056, CIA30, CG12099, snoRNA:Psi28S-2949, Nepl20, Charon, CG42382, CG15237, Tina-1, CG13933, CG10584, Hem, Rtnl1, Svil, Dsp1, gw, CG32085, asRNA:CR45264, Cyp6u1, prage,
tzn, Rsbp15, Tsp5D, Srp14, MESR3, pre-mod(mdg4)-U, RpS28b, fliI, CG42361, mthl5, CG12316, pre-mod(mdg4)-X, CG15141, lncRNA:CR44799, Mrtf, CG2698, P5CDh1, RpL22, Stt3A, CG14757, CG1602, FBgn0037010, ITP, Sfp26Ad, CG9890,
Fem-1, Zn72D, Cap-H2, Atf3, HmgZ, CG42375, dnc, nrv1, E(spl)mdelta-HLH, CG7330, Obp99b, slx1, tutl, CG9427, CG17982, CG6345, Ttc19, CG12118, Zw, CG10602, Pex11ab, CG14610, Faf2, TRAM, Ip6k,
CG7632, Tmem18, CG9662, Dph4, Sptr, asRNA:CR44996, Pex16, pre-mod(mdg4)-AB, snoRNA:Me28S-G3255a, CG15343, CG4116, CG31886, Osi24, CG2930, Ptpa, CG13016, Nup37, p38a, CG17726, Sry-delta, Rdh, Ent2, Mal-A5, lncRNA:CR43301, snoRNA:abba-a,
ThrRS, CG13689, NC2alpha, cag, rdx, Art3, pico, Acbp1, Idh3g, lncRNA:CR31840, lili, asRNA:CR43481, InR, CG31145, CG44838, Doa, Mgstl, pes, CG4766, CG42245, Pis, Smyd3, CG14434, SMC6, P5cr,
RpL14, Gpdh1, Oatp30B, CG31922, aru, Chchd2, dlg1, Fer1HCH, Wdr37, asRNA:CR11538, CG42524, CG15390, CG10165, oxt, Rab39, FBgn0033356, Vha100-2, CG4911, CG5254, mRpL23, Kap-alpha3, Zaf1, CG6178, pll, CG34117,
Act5C, CAP, HP4, CG15771, CG7148, dpa, sgll, CG13501, JMJD6, Cnep1r2, sff, Muted, CG45089, mRpS7, bcd, SA1, Rs1, CG32452, snoRNA:Or-aca5, Smg5, Cog6, Gapdh2, org-1, asRNA:CR45804, Sox102F,
CG10527, Cdk4, asRNA:CR43469, CG6966, dlp, CG42394, Prx4, CG31431, chif, Bem46, CG3698, lncRNA:CR45668, LeuRS-m, CG9471, mir-375, CG31381, CG18476, Sin3A, Ptp36E, Pex10, CG1635, Nrx-1, Taf2, Gmd, CG43102,
CG8036, NiPp1, CG30373, pre-mod(mdg4)-W, Flo2, CG42837, spi, CG8372, papi, Chd1, E(z), sut1, CG1907, CG32243, ds, ninaG, Cox17, CG10600, Fkbp14, CenG1A, Grip71, l(2)37Bb, tRNA:Trp-CCA-2-2, gro, CG31855,
Hsp26, swa, CG13631, snoRNA:Me18S-C1831, CG43346, lncRNA:CR46036, Atat, lncRNA:CR43399, CG42260, Ns2, CG17646, DhpD, Lap1, Hpf1, CG8360, Jupiter, mal, zf30C, CG16721, l(3)psg2, eIF3c, alien, EloB, CG33170, Rlb1,
Acat1, asRNA:CR44512, tty, Su(z)12, sloth1, lncRNA:CR43144, uno, CG1640, CG32625, CG10383, IntS6, CG9948, pre-mod(mdg4)-E, CG32075, Vha16-5, CG42381, snoRNA:Me28S-U2134a, FBgn0053199, FBgn0259705, lncRNA:CR43963, CG10660, CG5916, Ugalt, Nelf-E, CG4022,
CG16974, nxf4, Coq7, sds22, lilli, Gpat4, KLHL18, lncRNA:CR45721, Karl, CG8004, CG3744, snoRNA:Or-CD11b, Rrp1, pre-mod(mdg4)-AE, CG46311, Ank2, CG3437, sw, Vps50, CG11267, Poxm, stumps, app, CG12016, loj,
CG13919, CG10413, M1BP, Lmpt, sm, IleRS, Asator, Tbcd, CG2540, Cdk1, CG13671, CG1354, CG33229, GCS2beta, CG13085, pre-mod(mdg4)-AD, Ype, Gs2, IFT46, Sk2, mars, Tmx3, TBC1d7, Spec2, asRNA:CR44382,
orb, Gcn5, Agps, CG2993, MESR4, conv, moody, Tob, CG32590, nej, NK7.1, CG3792, CG8526, CG8079, Polr2H, Arp53D, pasi1, NHP2, SkpA, scat, RIC-3, pds5, CG4887, Cpsf100, CG6204,
Boot, snoRNA:Psi28S-2562, CG8419, Dys, CG32448, Dlc90F, PGS1, CG1662, pkaap, tai, AMPdeam, Lk6, Atg4b, CG14645, mTor, Ercc1, rols, asRNA:CR45008, Ciao1, CG5065, Hsp27, lncRNA:CR45808, lncRNA:CR44651, CG3842, CG3638,
pod1, AANATL7, Dic1, lola, ArfGAP3, NFAT, CG43736, CG8202, GILT2, CG15118, BEAF-32, CG4860, Sans, CG9467, lncRNA:CR30055, pelo, Trp1, CG1965, Tmem63, mts, rdog, Kank, POSH, CG11710, RabGGTa,
Cdc16, CG18428, CG4297, Pgk, spoon, ph-d, Taf4, CG12075, puml, Ldh, apt, ebi, idc, lncRNA:CR44331, Rab3GAP1, brm, Mical, sea, RpS20, by, asRNA:CR44960, CG43345, CG17075, RasGAP1, Msr-110,
Spred, ACOX1, CG8353, C1GalTA, Ucp4A, CG6833, lncRNA:CR44222, Pal1, Tcs5, lncRNA:Hsromega, CG1275, Apoltp, SMC2, CG4709, CG7747, Drat, RpL18A, CG31789, Rpp14a, CG13921, CG5776, Cds, for, PIG-G, CR15345,
lncRNA:CR43650, Ppt1, Pino, Rme-8, snoRNA:Me28S-U2134b, Pld3, Pax, RpL32, CG9288, CG13101, CG6415, Lectin-galC1, RpS27, CG4593, CG5068, mus301, Chro, didum, Setd3, p115, CG32100, CG1812, Rtel1, lncRNA:CR45906, CG7130,
CG33116, Bub3, CG34417, CG3609, Ogg1, Sarm, asRNA:CR44892, GluProRS, tRNA:His-GTG-1-2, mRpL41, CG34038, Trpm, par-6, CG14860, CG2004, PAPLA1, asRNA:CR45682, CG8892, HP1b, yin, CG10274, ms(3)K81, CG10147, Pak, mRpS2,
Hsp60A, Myd88, Tpst, Reck, CG13390, Dpm2, CG13994, Tango2, RpS16, Ttc1, CG43295, TTLL12, CG12942, fws, mRpS10, snoRNA:Psi18S-1295, CG4942, lama, px, Alg3, CG9004, CG14100, Pex6, Hr96, CG6511,
pre-mod(mdg4)-C, Phs, CG31638, CG14671, Samuel, Atg17, cpo, CG4707, DnaJ-H, lncRNA:CR45251, lncRNA:CR44723, CG1827, sls, Gmppa, Ndfip, shep, CG11964, TfIIA-L, CG15111, tRNA:Gln-TTG-2-1, CG17328, CG12093, Tsp42Er, CG18622, CG5535,
FucTB, Ide, asRNA:CR45928, lncRNA:CR34335, CG7988, Mettl2, CG5096, RapGAP1, lncRNA:CR44366, Treh, Snapin, lncRNA:CR43287, NimC4, Son, lncRNA:CR44619, betaTub56D, CCHa1-R, eIF6, CG11723, snoRNA:Or-CD11a, Irbp18, CG11755, CG3760, CG9921, lncRNA:CR45643,
CG3165, NTPase, CG13185, PIG-L, Hmt4-20, CG7943, ed, Phf5a, CG7656, Mur2B, CG2100, lncRNA:CR45650, Tsp3A, Herp, peng, Xe7, Dysb, fok, CG6962, Msp300, CG10555, CG7806, eIF2Bbeta, lncRNA:CR42657, mgr,
CG1774, gwl, CG32982, MFS15, Helz, AP-2alpha, RhoGDI, bbx, Sod2, tamo, Fbxl4, CG5846, ND-51, CG5953, CG7300, Try29F, snoRNA:U49:66Db, CG15387, Atg2, CG1523, Z600, CG9498, stv, Hmg-2, Mob2,
Ssl1, Wnt6, SCCRO3, RnrS, CG43293, lncRNA:CR45888, ASPP, Ykt6, His2Av, PIG-Q, tst, Ino80, CG1943, CG17574, Snx21, Arl5, CG3009, CG1620, Coq4, RpL7, mgl, CG31808, Dus2, gce, HPS1,
Gprk2, CG13807, Pdrg1, MFS10, CG5611, bark, psidin, cnn, RhoGAP71E, CG8531, Larp7, Npc2b, CG34126, CG3740, RhoBTB, wdb, MED7, CG42379, CG4558, CG9981, PIG-U, CG4743, Hat1, bgcn, bbg,
wake, CG10898, CG4820, PNPase, Galk, Eip75B, mtgo, CG32808, jar, PlexA, AsnS, GlcT, cindr, sick, NLaz, Sfmbt, FBgn0259700, MFS18, Rpe, GIIIspla2, Mhcl, larp, CG5500, CG18549, Tsp42Eq,
CG1647, Grx5, CG11357, CG3358, Shc, Cyt-c1L, Sox14, whd, Aef1, SNF4Agamma, U2af50, Hsc70-5, lncRNA:CR43626, Rpn5, Cnx99A, Hs3st-A, Pfdn6, Mppe, CG9338, Gdap2, SCOT, lncRNA:flam, AsnRS, CG13901, twz,
Ufc1, CG8545, Kah, CG1105, lncRNA:CR45345, PTPMT1, CG31368, CG7849, CG44286, mei-S332, CG7099, asRNA:CR45827, PDZ-GEF, lncRNA:CR42862, nw, CG10479, pbl, cu, LRP1, MICU3, Ptpmeg, CG11309, Rev1, RpL27A, asRNA:CR43470,
LanB2, RanGAP, Tsp42El, CG11089, CG15525, anchor, CG43658, RpS29, Fer2LCH, CG45065, GatA, FBgn0265180, CycE, row, PolD2, ATPsynE, lncRNA:CR44339, MICAL-like, Polr2J, Vps15, jigr1, mrn, Unc50, CG12935, Tsp42Eg
